Mycobacteroides abscessus ATCC 19977: curated Gene Ontology annotations
Source: UniProt-GOA
Evidence codes: EXP inferred from experiment; IDA direct assay; IEP expression pattern; IGI genetic interaction; IMP mutant phenotype; ISS sequence or structural similarity

2-heptyl-3-hydroxy-4(1H)-quinolone synthase activity (molecular function, GO:0102164)
- aqdB (2-heptyl-3-hydroxy-4(1H)-quinolone synthase): enables, EXP PMID:28303132

ATP hydrolysis activity (molecular function, GO:0016887)
- MAB_2355c (Antibiotic resistance protein MAB_2355c): enables, EXP PMID:34097497

DNA-binding transcription activator activity (molecular function, GO:0001216)
- dosR (DNA-binding transcriptional activator DosR): enables, IGI with UniProtKB:B1MH83 PMID:36968107; enables, IGI with UniProtKB:B1MH83 PMID:35196022

DNA-binding transcription factor activity (molecular function, GO:0003700)
- dosS (Oxygen sensor histidine kinase response regulator DosS): enables, IGI with UniProtKB:B1MH84 PMID:36968107; enables, IGI with UniProtKB:B1MH84 PMID:35196022

L-asparagine transmembrane transporter activity (molecular function, GO:0015182)
- MAB_1132c (L-asparagine permease 1): enables, IMP PMID:39514319

beta-lactamase activity (molecular function, GO:0008800)
- MAB_2875 (Beta-lactamase class A catalytic domain-containing protein): enables, IDA PMID:24132992

glycerol kinase activity (molecular function, GO:0004370)
- glpK (Glycerol kinase): enables, ISS

heme binding (molecular function, GO:0020037)
- dosS: enables, ISS

histidine phosphotransfer kinase activity (molecular function, GO:0009927)
- dosS: enables, ISS

magnesium ion binding (molecular function, GO:0000287)
- dosS: enables, ISS

penicillin binding (molecular function, GO:0008658)
- MAB_3167c (Peptidoglycan D,D-transpeptidase MAB_3167c): enables, IMP PMID:35659317

phloretin hydrolase activity (molecular function, GO:0050180)
- MAB_4487c (Phloretin hydrolase): enables, EXP PMID:30784195

phosphorelay sensor kinase activity (molecular function, GO:0000155)
- dosS: enables, ISS

protein histidine kinase activity (molecular function, GO:0004673)
- dosS: enables, ISS

protein homodimerization activity (molecular function, GO:0042803)
- pheA (Prephenate dehydratase): enables, ISS

serine-type D-Ala-D-Ala carboxypeptidase activity (molecular function, GO:0009002)
- MAB_3167c: enables, ISS

transcription elongation factor activity (molecular function, GO:0003711)
- helR (RNA polymerase recycling motor protein HelD/HelR): enables, IDA PMID:35905736

asparagine transport (biological process, GO:0006867)
- MAB_1132c: involved in, IMP PMID:39514319

cell division (biological process, GO:0051301)
- MAB_3167c: involved in, IMP PMID:35659317

cell wall assembly (biological process, GO:0070726)
- dosS: involved in, IEP PMID:23998761; involved in, IGI with UniProtKB:B1MH84 PMID:36968107
- dosR: involved in, IGI with UniProtKB:B1MH83 PMID:36968107

cell wall organization (biological process, GO:0071555)
- dosS: involved in, IEP PMID:23998761; involved in, IGI with UniProtKB:B1MH84 PMID:36968107
- dosR: involved in, IGI with UniProtKB:B1MH83 PMID:36968107

cellular response to antibiotic (biological process, GO:0071236)
- MAB_3167c: involved in, IMP PMID:35659317

division septum assembly (biological process, GO:0000917)
- ftsZ (Cell division protein FtsZ): involved in, IMP PMID:35659317
- MAB_3167c: involved in, IMP PMID:35659317

dormancy process (biological process, GO:0022611)
- dosS: involved in, ISS
- dosR: involved in, ISS

glycerol metabolic process (biological process, GO:0006071)
- glpK: involved in, ISS

intracellular oxygen homeostasis (biological process, GO:0032364)
- dosS: involved in, IEP PMID:35196022; involved in, IEP PMID:36968107
- dosR: involved in, IEP PMID:36968107; involved in, IEP PMID:35196022

peptidoglycan biosynthetic process (biological process, GO:0009252)
- MAB_3167c: involved in, ISS

peptidoglycan-based cell wall organization (biological process, GO:0031504)
- MAB_3167c: involved in, ISS

phosphorelay signal transduction system (biological process, GO:0000160)
- dosS: involved in, ISS

positive regulation of DNA-templated transcription (biological process, GO:0045893)
- dosS: involved in, IGI with UniProtKB:B1MH84 PMID:36968107; involved in, IGI with UniProtKB:B1MH84 PMID:35196022
- dosR: involved in, ISS

response to antibiotic (biological process, GO:0046677)
- dosS: involved in, IGI with UniProtKB:B1MH84 PMID:35196022
- dosR: involved in, IGI with UniProtKB:B1MH83 PMID:35196022

response to hypoxia (biological process, GO:0001666)
- dosS: involved in, IEP PMID:35196022; involved in, IEP PMID:36968107
- dosR: involved in, IEP PMID:35196022; involved in, IEP PMID:36968107

response to nitric oxide (biological process, GO:0071731)
- dosS: involved in, IEP PMID:27495169
- dosR: involved in, IEP PMID:27495169

symbiont-mediated evasion of host immune response (biological process, GO:0042783)
- MAB_1132c: involved in, IMP PMID:39514319

unidimensional cell growth (biological process, GO:0009826)
- MAB_3167c: involved in, IMP PMID:35659317

cell septum (cellular component, GO:0030428)
- ftsZ: located in, IDA PMID:35659317
- MAB_3167c: located in, IDA PMID:35659317

cytoplasm (cellular component, GO:0005737)
- htm (2-heptyl-1-hydroxyquinolin-4(1H)-one methyltransferase): located in, ISS
- dosS: located in, ISS
- tetX (Flavin-dependent monooxygenase): located in, ISS
- dosR: located in, ISS

cytosol (cellular component, GO:0005829)
- dosR: located in, ISS

periplasmic side of plasma membrane (cellular component, GO:0098567)
- MAB_3167c: located in, IDA PMID:35659317
